microRNA set: negative regulation of nucleic acid-templated transcription
Species: Homo sapiens
Database: miEAA, miRPathDB GO Biological process mature

microRNAs (217):
hsa-miR-3150a-3p hsa-miR-6820-5p hsa-miR-663a hsa-miR-424-5p hsa-miR-27b-3p hsa-miR-939-5p hsa-miR-218-5p hsa-miR-30c-5p hsa-miR-190a-3p hsa-miR-25-3p hsa-miR-196b-5p hsa-miR-548at-3p hsa-miR-3692-3p hsa-miR-6825-5p hsa-miR-125b-5p hsa-let-7b-3p hsa-miR-491-5p hsa-miR-16-1-3p hsa-miR-7844-5p hsa-miR-186-5p hsa-miR-34c-5p hsa-miR-183-5p hsa-miR-493-3p hsa-miR-301b-3p hsa-miR-5681a
hsa-miR-296-3p hsa-miR-1181 hsa-miR-33b-5p hsa-miR-221-3p hsa-miR-5682 hsa-miR-630 hsa-miR-6814-3p hsa-miR-615-3p hsa-miR-519a-3p hsa-miR-4260 hsa-miR-204-5p hsa-miR-6872-5p hsa-miR-149-5p hsa-miR-4295 hsa-miR-488-5p hsa-miR-4651 hsa-miR-877-5p hsa-miR-30b-5p hsa-miR-106a-5p hsa-miR-93-5p hsa-miR-8085 hsa-miR-505-5p hsa-miR-548aq-3p hsa-miR-125a-5p hsa-miR-185-5p
hsa-miR-3973 hsa-miR-199a-5p hsa-miR-214-3p hsa-miR-138-5p hsa-miR-708-5p hsa-miR-101-3p hsa-miR-3148 hsa-miR-3680-3p hsa-miR-548ay-3p hsa-miR-452-5p hsa-miR-145-5p hsa-miR-342-5p hsa-miR-656-3p hsa-miR-495-3p hsa-miR-30a-3p hsa-let-7g-3p hsa-miR-1179 hsa-miR-6512-5p hsa-miR-17-5p hsa-miR-7849-3p hsa-miR-34a-3p hsa-miR-320b hsa-miR-6731-5p hsa-miR-548z hsa-miR-744-5p
hsa-miR-605-3p hsa-miR-16-5p hsa-miR-548h-3p hsa-miR-146a-5p hsa-miR-15a-5p hsa-miR-155-5p hsa-miR-548ap-3p hsa-miR-608 hsa-miR-181a-5p hsa-miR-135b-5p hsa-miR-629-5p hsa-miR-21-5p hsa-miR-664a-3p hsa-miR-98-3p hsa-miR-33a-5p hsa-miR-6885-5p hsa-miR-300 hsa-miR-22-3p hsa-miR-4671-5p hsa-miR-618 hsa-miR-200c-3p hsa-miR-450b-5p hsa-miR-497-5p hsa-miR-144-3p hsa-miR-548ah-5p
hsa-miR-153-3p hsa-miR-324-3p hsa-miR-3609 hsa-miR-448 hsa-miR-548ae-3p hsa-miR-20a-5p hsa-miR-130a-3p hsa-miR-9-3p hsa-miR-198 hsa-miR-140-5p hsa-miR-195-5p hsa-miR-935 hsa-miR-223-3p hsa-miR-18a-5p hsa-miR-31-5p hsa-miR-106b-5p hsa-miR-34b-5p hsa-miR-144-5p hsa-miR-130b-3p hsa-miR-2110 hsa-let-7a-3p hsa-miR-222-3p hsa-miR-410-3p hsa-miR-6756-5p hsa-miR-507
hsa-miR-29b-3p hsa-miR-1207-5p hsa-miR-548j-3p hsa-miR-5572 hsa-miR-376c-3p hsa-miR-182-5p hsa-miR-92a-3p hsa-miR-200a-3p hsa-miR-19b-3p hsa-let-7f-2-3p hsa-let-7f-1-3p hsa-let-7c-3p hsa-miR-454-3p hsa-miR-590-5p hsa-miR-6878-5p hsa-miR-557 hsa-miR-29a-3p hsa-miR-100-5p hsa-miR-548x-3p hsa-miR-184 hsa-miR-548d-3p hsa-miR-548ah-3p hsa-miR-4664-5p hsa-miR-429 hsa-miR-92a-1-5p
hsa-miR-103a-3p hsa-miR-5701 hsa-miR-449a hsa-miR-200b-3p hsa-miR-6763-5p hsa-miR-4756-5p hsa-miR-27a-3p hsa-miR-15b-5p hsa-miR-210-3p hsa-miR-519c-3p hsa-miR-519b-3p hsa-miR-193b-3p hsa-miR-219a-5p hsa-miR-200a-5p hsa-miR-34a-5p hsa-miR-107 hsa-miR-3666 hsa-miR-524-5p hsa-miR-4700-5p hsa-miR-494-3p hsa-miR-548bb-3p hsa-miR-1185-1-3p hsa-miR-128-1-5p hsa-miR-92a-2-5p hsa-miR-6716-3p
hsa-miR-26a-5p hsa-miR-4423-3p hsa-miR-548aj-3p hsa-miR-4467 hsa-miR-29c-3p hsa-miR-1185-2-3p hsa-miR-181b-5p hsa-miR-205-5p hsa-miR-203a-3p hsa-miR-1343-5p hsa-miR-6766-5p hsa-miR-378a-3p hsa-miR-369-5p hsa-miR-339-3p hsa-miR-20b-5p hsa-miR-381-3p hsa-miR-135a-5p hsa-miR-548am-3p hsa-miR-148a-3p hsa-miR-181c-5p hsa-miR-548aa hsa-miR-450a-2-3p hsa-miR-423-5p hsa-miR-324-5p hsa-miR-4666a-3p
hsa-miR-9-5p hsa-miR-19a-3p hsa-miR-301a-3p hsa-miR-675-5p hsa-miR-4325 hsa-miR-582-5p hsa-miR-212-3p hsa-miR-2277-5p hsa-miR-141-3p hsa-miR-548ac hsa-miR-23a-3p hsa-miR-548t-3p hsa-miR-486-3p hsa-miR-4667-5p hsa-miR-3175 hsa-miR-3177-3p hsa-miR-6126
